Organism: Homo sapiens
Source: miEAA, NPInter mature

microRNAs (1):
hsa-miR-181b-5p

microRNA set: hsa circ 0001445
